Organism: Homo sapiens
Source: Alliance of Genome Resources disease annotations
Evidence codes: IAGP association of genotype and phenotype

Associated genes (1):
- JPH1 (junctophilin 1): implicated, IAGP

Disease: congenital myopathy 25
A congenital myopathy characterized by prominent facial, ocular, and bulbar features that has material basis in homozygous mutation in the JPH1 gene on chromosome 8q21.
Identifier: DOID:0061256
Synonyms: CMYO25
Parent terms: is a autosomal recessive disease; is a congenital myopathy
